GO term: negative regulation of single stranded viral RNA replication via double stranded DNA intermediate
Species: Sus scrofa
Database: Gene Ontology annotations
Description: Any process that stops, prevents, or reduces the frequency, rate or extent of single stranded viral RNA replication via double stranded DNA intermediate.
Identifier: GO:0045869
Synonyms: down regulation of retroviral genome replication; down-regulation of retroviral genome replication; downregulation of retroviral genome replication; negative regulation of retroviral genome replication
Parent terms: is a negative regulation of viral genome replication; is a regulation of single stranded viral RNA replication via double stranded DNA intermediate; is a negative regulation of RNA biosynthetic process
Regulates: negatively regulates single stranded viral RNA replication via double stranded DNA intermediate
Aspect: biological process
Evidence codes: IBA biological aspect of ancestor; IEA electronic annotation

Genes annotated directly (4):
- A0A8D1IP51: involved in, IBA
- HMGA2 (high mobility group AT-hook 2): involved in, IEA
- AICDA (activation induced cytidine deaminase): involved in, IBA
- A0A287A3I4: involved in, IBA
